Gene set: Probucol
Species: Homo sapiens
Database: Harmonizome dataset CTD Gene-Chemical Interactions
Link: http://ctdbase.org/detail.go?type=chem&acc=D011341
Set type: chemical
Association: gene-chemical associations by manual literature curation
Measurement: association by literature curation

Genes (18):
- APOA1 (apolipoprotein A1)
- TNF (tumor necrosis factor)
- MMP2 (matrix metallopeptidase 2)
- BAX (BCL2 associated X, apoptosis regulator)
- TGFB1 (transforming growth factor beta 1)
- PCNA (proliferating cell nuclear antigen)
- PECAM1 (platelet and endothelial cell adhesion molecule 1)
- SELE (selectin E)
- KCNH2 (potassium voltage-gated channel subfamily H member 2)
- ACTA2 (actin alpha 2, smooth muscle)
- VCAM1 (vascular cell adhesion molecule 1)
- GPX1 (glutathione peroxidase 1)
- F3 (coagulation factor III, tissue factor)
- MMP9 (matrix metallopeptidase 9)
- STAR (steroidogenic acute regulatory protein)
- SOD2 (superoxide dismutase 2)
- APOE (apolipoprotein E)
- SNCA (synuclein alpha)
